Transcription factor: ZNF586 (zinc finger protein 586)
Species: Homo sapiens
Database: ChEA3, ARCHS4 co-expression library
Content: the 300 genes whose expression follows the factor's most closely across public RNA-seq samples

Co-expressed genes (300):
ABCB9, DEFA7P, OR4A49P, BTLA, USP37, FBXO38, CAMP, NDUFC1, CDC42BPB, WDR89, DDX59, NFE2L1, LRRC8C, GNB1, APP, RAD23B, DAB2IP, HDLBP, CD151, KIF1C, NACC1, HDGF, CD48, CD81, ATN1,
CNOT12, PPP1R1AP1, EFCAB3, MYO1C, ZC3H7B, YWHAG, H3-3B, MGAT4B, CLSTN1, SETMAR, MAP4, TRAF7, GANAB, DDX5, ZCCHC13, ARHGAP15, ARF3, IL21R, B4GALT2, CTNNA1, DVL1, PRKCSH, EIF4G1, AP3D1, CENPB,
DYNLL2, DAG1, PTPRC, RBM7, PTMS, NLGN2, SYT15, GNA11, IKZF1, RHOH, ITGB5, FKBP10, ACTN4, TIMP2, ATP1A1, GPR18, BCL2L2, GIPC1, CRLF3, ZNF664, ARHGAP35, CD53, ISG20, CAPNS1, PTPA,
MLLT1, RRBP1, NOMO2, DYNAP, LZTS2, DCLRE1C, CHMP4B, TAOK2, NSMAF, MDM4, TNPO2, PTPRF, PLXNB2, TBC1D9B, SCRIB, RNF187, CEP170B, PIK3R2, HNRNPUL2, TMEM170A, MINK1, NIBAN2, P4HB, SLC39A7, ABL1,
LSM14B, LAMP1, VRK3, ANKRD52, ZNF285, MTSS2, SEPTIN8, SLFN12L, NDST1, PRRC2A, CD28, NLRP12, SH3GL1, LAMB2, PAIP2, TIGD1, MEGF8, BAG6, ZNF358, AP1S1, NELFB, U2AF2, PDAP1, PLXNA1, CLUH,
LRRC59, TMEM184B, ZNF417, CYTIP, SREBF2, CDC42SE2, CALM3, LAMC1, SDF4, P2RY10, LMNB2, PLCB3, RRN3P1, CHPF, TBCC, GRINA, FAUP2, ZNF814, SLC25A23, GPC1, PLOD1, FSCN1, ATP2A2, B2M, PRKACA,
SKI, SELENON, SCAF1, CD247, DNAJC5, LARP1, AKT1, MTA1, ZNF512B, ARHGDIB, MAP7D1, BCAR1, TSPAN9, USP3, PKM, INPPL1, GNG12, BTBD2, CSNK1E, IGKV3OR2-5, GALNT2, CLEC4E, RTN4, SELL, LHFPL5,
IGHV4OR15-8, MPRIP, CUEDC1, LRP3, PRPF19, GPR107, IRAK1, LLGL1, HBP1, CDK16, FBXL19, CTIF, CDC42EP1, YBX1, NUCB1, NPTN, KPNB1, GMFG, LRP5, ZNF267, EPB41L1, CARM1, SERPINH1, SLC4A2, AKR1B15,
DNAJB2, NECTIN2, PIP5K1C, CRTAP, CKAP4, MYOF, MLEC, VARS1, INF2, ICMT, FAM168B, WIZ, USP5, NPAP1, CAVIN1, MAT2B, APLP2, LAMB1, MTND4P32, INTS1, MXRA7, HNRNPUL1, GIT1, TNFAIP8, ACTN1,
MT-ND3, GIMAP5, TRAJ37, CLEC2B, CYB5R4, UPF1, RAC1, PAN3, KDELR1, SLC27A4, TMEM154, RAB11FIP5, ZDHHC8, IRF2, TMEM63B, CYLD, ZNF749, STAG3L1, AHCYL1, SP4, CALR, PDE11A, PABPN1, S1PR4, TTYH3,
IPO7, SNX33, MRPL44, CD276, NHSL3, PKP4, NBL1, HNRNPAB, SLC6A8, DCTN1, NCS1, OSER1, ZFAND3, TCEANC, CLEC2D, TRABD2A, PRRC2B, RNF125, UBE2M, AP2A2, SFR1, MTND5P5, BOK, RESF1, RCSD1,
PTPN23, PGRMC2, GDI1, SORT1, HNRNPUL2-BSCL2, ARHGEF17, NFIC, SEZ6L2, MED30, TRIM8, PIK3CG, NCKAP1, NCOR2, ARHGEF25, NT5DC2, PLCD4, PCGF2, CEP41, AGAP1, CMTM4, CHD4, ACADVL, TRAF3IP3, EEF2, AQP9
